# GABPA_MEL cell line_mm9_1

Organism: Mus musculus (genes given as human orthologs)
Source: Harmonizome dataset ENCODE Transcription Factor Binding Site Profiles
Set type: transcription factor binding site profile
Association: gene-transcription factor binding site profile associations by binding of transcription factor near transcription start site of gene in cell line
Measurement: transcription factor DNA-binding by ChIP-seq

Genes (101):
- METTL3 (methyltransferase 3, N6-adenosine-methyltransferase complex catalytic subunit)
- BLVRB (biliverdin reductase B)
- MT3 (metallothionein 3)
- GCLM (glutamate-cysteine ligase modifier subunit)
- CTU2 (cytosolic thiouridylase subunit 2)
- NAPA (NSF attachment protein alpha)
- ILRUN (inflammation and lipid regulator with UBA-like and NBR1-like domains)
- ANKRD46 (ankyrin repeat domain 46)
- RALGAPA1 (Ral GTPase activating protein catalytic subunit alpha 1)
- KEAP1 (kelch like ECH associated protein 1)
- FDXR (ferredoxin reductase)
- STOML1 (stomatin like 1)
- DOK1 (docking protein 1)
- TBL3 (transducin beta like 3)
- TXN (thioredoxin)
- EMC9 (ER membrane protein complex subunit 9)
- GALNT11 (polypeptide N-acetylgalactosaminyltransferase 11)
- LEKR1 (leucine, glutamate and lysine rich 1)
- SRRD (SRR1 domain containing)
- BOLA3 (bolA family member 3)
- FTH1 (ferritin heavy chain 1)
- LOXL3 (lysyl oxidase like 3)
- KCNQ1OT1 (KCNQ1 opposite strand/antisense transcript 1)
- TSPAN5 (tetraspanin 5)
- ALDOA (aldolase, fructose-bisphosphate A)
- BABAM2 (BRISC and BRCA1 A complex member 2)
- KDM3B (lysine demethylase 3B)
- TMEM198 (transmembrane protein 198)
- NUMBL (NUMB like endocytic adaptor protein)
- PIR (pirin)
- CHPF2 (chondroitin polymerizing factor 2)
- PSKH1 (protein serine kinase H1)
- TEX19 (testis expressed 19)
- FTL (ferritin light chain)
- DNAJC11 (DnaJ heat shock protein family (Hsp40) member C11)
- FAM227B (family with sequence similarity 227 member B)
- AARS2 (alanyl-tRNA synthetase 2, mitochondrial)
- ADRM1 (ADRM1 26S proteasome ubiquitin receptor)
- EPB41 (erythrocyte membrane protein band 4.1)
- ABCB6 (ATP binding cassette subfamily B member 6 (LAN blood group))
- RNF166 (ring finger protein 166)
- TEDC2 (tubulin epsilon and delta complex 2)
- NCBP3 (nuclear cap binding subunit 3)
- TMT1A (thiol methyltransferase 1A)
- HECA (HECA ribonucleoprotein granule regulator)
- RHOT1 (ras homolog family member T1)
- RAB12 (RAB12, member RAS oncogene family)
- MRPS2 (mitochondrial ribosomal protein S2)
- MTRES1 (mitochondrial transcription rescue factor 1)
- MOCOS (molybdenum cofactor sulfurase)
- NQO1 (NAD(P)H quinone dehydrogenase 1)
- TREML4 (triggering receptor expressed on myeloid cells like 4)
- KDM1A (lysine demethylase 1A)
- CDC25C (cell division cycle 25C)
- ARHGDIB (Rho GDP dissociation inhibitor beta)
- COPS8 (COP9 signalosome subunit 8)
- CSNK2A2 (casein kinase 2 alpha 2)
- BRD2 (bromodomain containing 2)
- PRDX1 (peroxiredoxin 1)
- TBXAS1 (thromboxane A synthase 1)
- TTC5 (tetratricopeptide repeat domain 5)
- XTBD1 (XRN2 binding domain containing 1)
- CHPF (chondroitin polymerizing factor)
- RBKS (ribokinase)
- BACH1 (BTB domain and CNC homolog 1)
- UBA3 (ubiquitin like modifier activating enzyme 3)
- HLA-DMA (major histocompatibility complex, class II, DM alpha)
- BAZ1A (bromodomain adjacent to zinc finger domain 1A)
- HPS4 (HPS4 biogenesis of lysosomal organelles complex 3 subunit 2)
- HOMER1 (homer scaffold protein 1)
- RRP1 (ribosomal RNA processing 1)
- CXCL5 (C-X-C motif chemokine ligand 5)
- DPP8 (dipeptidyl peptidase 8)
- SPTA1 (spectrin alpha, erythrocytic 1)
- TCP11L1 (t-complex 11 like 1)
- ATG101 (autophagy related 101)
- AOX1 (aldehyde oxidase 1)
- GSTA3 (glutathione S-transferase alpha 3)
- INTS1 (integrator complex subunit 1)
- MIPEP (mitochondrial intermediate peptidase)
- TINF2 (TERF1 interacting nuclear factor 2)
- PIERCE1 (piercer of microtubule wall 1)
- HNRNPUL1 (heterogeneous nuclear ribonucleoprotein U like 1)
- ESD (esterase D)
- SMARCD1 (SWI/SNF related BAF chromatin remodeling complex subunit D1)
- BRAF (B-Raf proto-oncogene, serine/threonine kinase)
- VPS37B (VPS37B subunit of ESCRT-I)
- ANKRD55 (ankyrin repeat domain 55)
- SPAG4 (sperm associated antigen 4)
- BRWD1 (bromodomain and WD repeat domain containing 1)
- DDX46 (DEAD-box helicase 46)
- TCHP (trichoplein keratin filament binding)
- POLR2J (RNA polymerase II subunit J)
- LRRC59 (leucine rich repeat containing 59)
- SMIM8 (small integral membrane protein 8)
- UBC (ubiquitin C)
- WDR70 (WD repeat domain 70)
- API5 (apoptosis inhibitor 5)
- TALDO1 (transaldolase 1)
- UBE2I (ubiquitin conjugating enzyme E2 I)
- GINS2 (GINS complex subunit 2)
